Rhabdomyoblastic cell, Soft tissue, Inflammatory leiomyosarcoma
Homo sapiens, CellMarker 2.0

Papers: "Inflammatory Leiomyosarcoma" and "Histiocyte-rich Rhabdomyoblastic Tumor": a clinicopathological, immunohistochemical and genetic study of 13 cases, with a proposal for reclassification as "Inflammatory Rhabdomyoblastic Tumor". Modern pathology : an official journal of the United States and Canadian Academy 2020 (PMID 33318583)
Tissue: Soft tissue
Condition: Inflammatory leiomyosarcoma

Marker genes (3):
- MYOD1 (myogenic differentiation 1): experiment (PMID 33318583)
- myogenin: experiment (PMID 33318583)
- PAX7 (paired box 7): experiment (PMID 33318583)
